GOBP_REGULATION_OF_LIPOPROTEIN_PARTICLE_CLEARANCE
Mus musculus, MSigDB 2026.2.Mm, GO biological process

regulation of lipoprotein particle clearance

Exact source: GO:0010984

Members (24):
- Abcc8 (ATP-binding cassette, sub-family C member 8)
- Anxa2 (annexin A2)
- Apoc1 (apolipoprotein C-I)
- Apoc2 (apolipoprotein C2)
- Apoc3 (apolipoprotein C-III)
- Ces1g (carboxylesterase 1G)
- Cnpy2 (canopy FGF signaling regulator 2)
- Crp (C-reactive protein, pentraxin-related)
- Csk (c-src tyrosine kinase)
- Gpihbp1 (GPI-anchored HDL-binding protein 1)
- Gpld1 (glycosylphosphatidylinositol specific phospholipase D1)
- Hnrnpk (heterogeneous nuclear ribonucleoprotein K)
- Il19 (interleukin 19)
- Itgav (integrin alpha V)
- Itgb3 (integrin beta 3)
- Khsrp (KH-type splicing regulatory protein)
- Ldlr (low density lipoprotein receptor)
- Ldlrap1 (low density lipoprotein receptor adaptor protein 1)
- Lipg (lipase G, endothelial type)
- Lrpap1 (low density lipoprotein receptor-related protein associated protein 1)
- Mylip (myosin regulatory light chain interacting protein)
- Nr1h4 (nuclear receptor subfamily 1, group H, member 4)
- Pcsk9 (proprotein convertase subtilisin/kexin type 9)
- Trem2 (triggering receptor expressed on myeloid cells 2)
